Organism: Mus musculus
Source: miEAA, miRWalk GO mature

microRNAs (25):
mmu-let-7b-5p, mmu-miR-124-3p, mmu-miR-136-5p, mmu-miR-149-5p, mmu-miR-15a-5p, mmu-miR-16-5p, mmu-miR-181a-1-3p, mmu-miR-181a-5p, mmu-miR-195a-5p, mmu-miR-19b-3p, mmu-miR-210-3p, mmu-miR-26a-5p, mmu-miR-297a-5p, mmu-miR-30e-5p, mmu-miR-340-5p, mmu-miR-34a-5p, mmu-miR-34b-5p, mmu-miR-34c-5p, mmu-miR-362-5p, mmu-miR-449a-5p, mmu-miR-497a-5p, mmu-miR-503-5p, mmu-miR-758-3p, mmu-miR-7b-5p, mmu-miR-9-5p

microRNA set: GO0043209 myelin sheath
